# Transmembrane transport: glutamate channel

Organism: Caenorhabditis elegans
Source: WormCat

Genes (10):
avr-15, glr-1, glr-2, glr-3, glr-4, glr-5, glr-6, glr-7, glr-8, glt-1
